Set: GOBP_REGULATION_OF_PLASMA_CELL_DIFFERENTIATION
Species: Homo sapiens
Database: MSigDB 2026.2.Hs, GO biological process
Description: regulation of plasma cell differentiation
Exact source: GO:1900098

Members (5):
- DDRGK1 (DDRGK domain containing 1)
- IL10 (interleukin 10)
- XBP1 (X-box binding protein 1)
- CR1 (complement C3b/C4b receptor 1 (Knops blood group))
- IL2 (interleukin 2)
